Organism: Homo sapiens
Source: miEAA, GO Annotations indirect mature

microRNAs (93):
hsa-miR-596, hsa-miR-6749-3p, hsa-miR-6756-5p, hsa-miR-1184, hsa-miR-4435, hsa-miR-4293, hsa-miR-3135a, hsa-miR-520a-5p, hsa-miR-4514, hsa-miR-4745-5p, hsa-miR-1205, hsa-miR-6845-5p, hsa-miR-193b-3p, hsa-miR-185-5p, hsa-miR-4268, hsa-miR-5582-5p, hsa-miR-5571-3p, hsa-miR-3616-3p, hsa-miR-4692, hsa-miR-4306, hsa-miR-4433b-3p, hsa-miR-6778-5p, hsa-miR-6802-3p, hsa-miR-4777-5p, hsa-miR-4469,
hsa-miR-149-5p, hsa-miR-342-5p, hsa-miR-7975, hsa-miR-2115-5p, hsa-miR-6784-5p, hsa-miR-6758-5p, hsa-miR-4481, hsa-miR-6804-5p, hsa-miR-646, hsa-miR-193a-3p, hsa-miR-6715b-5p, hsa-miR-4742-5p, hsa-miR-940, hsa-miR-6837-3p, hsa-miR-136-5p, hsa-miR-6819-5p, hsa-miR-331-3p, hsa-miR-6893-5p, hsa-miR-423-3p, hsa-miR-6822-3p, hsa-miR-6808-5p, hsa-miR-6766-5p, hsa-miR-4448, hsa-miR-17-3p, hsa-miR-1233-5p,
hsa-miR-8085, hsa-miR-4270, hsa-miR-6737-5p, hsa-miR-7854-3p, hsa-miR-6760-5p, hsa-miR-6747-5p, hsa-miR-6762-5p, hsa-miR-3158-5p, hsa-miR-517-5p, hsa-miR-608, hsa-miR-3180-5p, hsa-miR-4667-3p, hsa-miR-412-3p, hsa-miR-423-5p, hsa-miR-6754-5p, hsa-miR-1228-5p, hsa-miR-1301-5p, hsa-miR-873-5p, hsa-miR-6731-5p, hsa-miR-3714, hsa-miR-4269, hsa-miR-384, hsa-miR-4644, hsa-miR-6742-5p, hsa-miR-4659b-5p,
hsa-miR-4659a-5p, hsa-miR-1296-3p, hsa-miR-4710, hsa-miR-6502-5p, hsa-miR-6772-3p, hsa-miR-525-5p, hsa-miR-6754-3p, hsa-miR-4441, hsa-miR-4763-3p, hsa-miR-26b-5p, hsa-miR-4651, hsa-miR-4664-5p, hsa-miR-6856-5p, hsa-miR-6812-5p, hsa-miR-1207-5p, hsa-miR-4779, hsa-miR-4506, hsa-miR-1470

microRNA set: positive regulation of response to oxidative stress (GO:1902884)
